Pectus Excavatum
Homo sapiens, Harmonizome dataset DisGeNET Gene-Disease Associations

A defect of the chest wall characterized by a depression of the sternum, giving the chest (pectus) a caved-in (excavatum) appearance. (Human Phenotype Ontology, HP_0000767)

Link: https://www.disgenet.org/browser/0/1/0/C1864796
Set type: disease
Association: gene-disease associations curated from genetic association studies
Measurement: genetic association by data aggregation from genome-wide association and other genetic association studies

Genes (9):
ADGRG6, AR, CDAN1, GAL3ST4, KRT7, SCLY, TAL1, TP63, TSPYL2
